regulation of keratinocyte proliferation
Rattus norvegicus, Gene Ontology annotations

Any process that modulates the rate, frequency or extent of keratinocyte proliferation. Keratinocyte proliferation is the multiplication or reproduction of keratinocytes, resulting in the expansion of a cell population.

Identifier: GO:0010837
Parent terms: is a regulation of epithelial cell proliferation
Regulates: regulates keratinocyte proliferation
Child terms with annotated genes: positive regulation of keratinocyte proliferation (17); negative regulation of keratinocyte proliferation (17)
Aspect: biological process
Evidence codes: IEA electronic annotation; ISO sequence orthology; ISS sequence or structural similarity

Genes annotated directly (9):
- Srsf6 (serine and arginine rich splicing factor 6): involved in, ISS; IEA; ISO
- Gpr15lg (G protein-coupled receptor 15 ligand): involved in, ISS; ISO
- Ovol2 (ovo-like zinc finger 2): involved in, IEA; ISO
- Yap1 (Yes1 associated transcriptional regulator): acts upstream of or within, ISO
- Bcl11b (BCL11 transcription factor B): acts upstream of or within, ISO
- Ovol3 (ovo-like zinc finger 3): involved in, IEA
- Prkd1 (protein kinase D1): involved in, ISS; IEA; ISO
- Zfp36l1 (zinc finger protein 36, C3H type-like 1): involved in, ISS; ISO
- Zfp36 (zinc finger protein 36): involved in, ISS; ISO

Shown not to apply (1):
- Epb41l4b (erythrocyte membrane protein band 4.1 like 4B): involved in, ISO

Further genes annotated to more specific terms (33):
Cask Reg3g Lrg1 Mir125b1 Tp63 Mir21 Mdk Efnb2 Stxbp4 Notch2 Cdh3 Eppk1 Twist2 Tgm1 Intu Slurp1 Fgfr2 Vdr Kdf1 Fgf7 Fgf10 Med1 Has2 Ctsl Sfn
Reg3b Ptprk Extl3 Mir125b2 Cd109 Snai2 Reg3a Klf9
